# Ulcer

Organism: Homo sapiens
Source: DisGeNET, all sources
Class: Pathologic Function

Score 0.3 or more (2):
- DDIT3 (DNA damage inducible transcript 3)
- PPIF (peptidylprolyl isomerase F)

Score 0.1 to 0.3 (3):
- FGF2 (fibroblast growth factor 2)
- HIF1A (hypoxia inducible factor 1 subunit alpha)
- MMP2 (matrix metallopeptidase 2)

Score below 0.1, mostly text-mined (6):
DEFB4A, IFN1@, MME, MMP9, MUC5AC, MX1

UMLS: C0041582
